Meiotic recombination
Homo sapiens, Harmonizome dataset Reactome Pathways 2024

Link: https://reactome.org/PathwayBrowser/#/R-HSA-912446
Set type: pathway
Association: protein-pathway associations from curated pathways
Measurement: association by literature curation

Genes (57):
- MRE11 (MRE11 double strand break repair nuclease)
- H2BC11 (H2B clustered histone 11)
- DMC1 (DNA meiotic recombinase 1)
- MLH1 (mutL homolog 1)
- H2BC21 (H2B clustered histone 21)
- MLH3 (mutL homolog 3)
- H2AB1 (H2A.B variant histone 1)
- PSMC3IP (PSMC3 interacting protein)
- FIRRM (FIGNL1 interacting regulator of recombination and mitosis)
- TOP3A (DNA topoisomerase III alpha)
- H2AC20 (H2A clustered histone 20)
- TEX15 (testis expressed 15, meiosis and synapsis associated)
- H2BC5 (H2B clustered histone 5)
- H2BC15 (H2B clustered histone 15)
- H3C15 (H3 clustered histone 15)
- BRCA1 (BRCA1 DNA repair associated)
- H2BC17 (H2B clustered histone 17)
- MND1 (meiotic nuclear divisions 1)
- RAD50 (RAD50 double strand break repair protein)
- H2AC6 (H2A clustered histone 6)
- H2AC14 (H2A clustered histone 14)
- RAD51 (RAD51 recombinase)
- CDK4 (cyclin dependent kinase 4)
- H3-3A (H3.3 histone A)
- H2BC12L (H2B clustered histone 12 like)
- BRCA2 (BRCA2 DNA repair associated)
- H2AZ2 (H2A.Z variant histone 2)
- FIGNL1 (fidgetin like 1)
- RPA2 (replication protein A2)
- H2BC3 (H2B clustered histone 3)
- RBBP8 (RB binding protein 8, endonuclease)
- H2BC14 (H2B clustered histone 14)
- H2BC1 (H2B clustered histone 1)
- H2BC13 (H2B clustered histone 13)
- H2AC7 (H2A clustered histone 7)
- H3C8 (H3 clustered histone 8)
- H4C1 (H4 clustered histone 1)
- CDK2 (cyclin dependent kinase 2)
- H2AJ (H2A.J histone)
- H2AX (H2A.X variant histone)
- BLM (BLM RecQ like helicase)
- H2BC12 (H2B clustered histone 12)
- H2BC26 (H2B clustered histone 26)
- H2AC4 (H2A clustered histone 4)
- RPA3 (replication protein A3)
- ATM (ATM serine/threonine kinase)
- RPA1 (replication protein A1)
- H3-4 (H3.4 histone, cluster member)
- NBN (nibrin)
- H2BC4 (H2B clustered histone 4)
- PRDM9 (PR/SET domain 9)
- SPO11 (SPO11 initiator of meiotic double strand breaks)
- H2AC18 (H2A clustered histone 18)
- RAD51C (RAD51 paralog C)
- MSH4 (mutS homolog 4)
- MSH5 (mutS homolog 5)
- H2BC9 (H2B clustered histone 9)
